# PRDM14 (PR/SET domain 14) (part 1 of 3)

Organism: Homo sapiens
Source: TFLink, small- and large-scale evidence

Targets (7968):
A1CF, AAAS, AACS, AADACL3, AAGAB, AAK1, AAMDC, AARS2, AATF, ABAT, ABCA1, ABCA12, ABCA4, ABCA7, ABCA8, ABCB10, ABCB5, ABCB6, ABCB8, ABCC11, ABCC12, ABCC3, ABCC5, ABCC9, ABCD4,
ABCF2, ABCF3, ABCG2, ABCG4, ABCG8, ABHD1, ABHD10, ABHD11, ABHD12B, ABHD13, ABHD14A, ABHD14B, ABHD16B, ABHD17C, ABHD3, ABHD8, ABI3, ABITRAM, ABL1, ABLIM1, ABO, ABR, ABRAXAS2, ABT1, ABTB1,
ABTB2, ACAA1, ACAD11, ACADL, ACADM, ACADSB, ACAN, ACAP1, ACAP2, ACAP3, ACAT1, ACBD4, ACBD6, ACCS, ACD, ACE, ACER2, ACKR2, ACKR3, ACOT11, ACOT12, ACOT7, ACOT8, ACOX3, ACOXL,
ACP1, ACP2, ACP6, ACRBP, ACSF2, ACSL3, ACSL5, ACSL6, ACSM1, ACSS2, ACSS3, ACTB, ACTG1, ACTL10, ACTL6A, ACTL6B, ACTL7B, ACTN1, ACTN2, ACTR1A, ACTR1B, ACTR2, ACTR3, ACTR6, ACVR1,
ACVR1B, ACVR1C, ACVR2A, ACVR2B, ACVRL1, ACY1, ACY3, ACYP1, ACYP2, ADA, ADA2, ADAM10, ADAM11, ADAM12, ADAM15, ADAM17, ADAM18, ADAM19, ADAM22, ADAM28, ADAM29, ADAM9, ADAMTS1, ADAMTS12, ADAMTS15,
ADAMTS16, ADAMTS17, ADAMTS18, ADAMTS19, ADAMTS2, ADAMTS20, ADAMTS3, ADAMTS4, ADAMTS5, ADAMTS6, ADAMTS7, ADAMTS8, ADAMTS9, ADAMTSL1, ADAMTSL4, ADAP2, ADAT1, ADAT2, ADCK2, ADCY1, ADCY2, ADCY3, ADCY4, ADCY5, ADCY6,
ADCY7, ADCY8, ADCY9, ADCYAP1, ADGRA1, ADGRA2, ADGRB3, ADGRG3, ADGRL1, ADGRL2, ADGRL3, ADGRV1, ADHFE1, ADI1, ADIG, ADIPOR2, ADIRF, ADISSP, ADM, ADM2, ADM5, ADNP, ADO, ADORA1, ADORA2B,
ADPGK, ADPRM, ADPRS, ADRA1D, ADRA2A, ADRA2B, ADRM1, ADSL, ADSS1, AFAP1, AFAP1L1, AFAP1L2, AFDN, AFF2, AFF3, AFG2A, AFG2B, AFG3L2, AFMID, AGAP1, AGAP2, AGAP3, AGBL1, AGFG1, AGK,
AGL, AGMAT, AGO2, AGO3, AGO4, AGPAT3, AGPAT5, AGPS, AGRN, AGRP, AGTR1, AGTRAP, AGXT, AHCY, AHCYL1, AHDC1, AHNAK, AHR, AIFM1, AIFM2, AIFM3, AIG1, AIMP2, AIP, AIRE,
AJAP1, AK2, AK4, AK6, AK7, AK8, AK9, AKAIN1, AKAP10, AKAP11, AKAP12, AKAP13, AKAP6, AKAP9, AKIP1, AKIRIN1, AKR1A1, AKR1B1, AKR1D1, AKR7A2, AKT2, AKT3, ALAD, ALCAM, ALDH1A1,
ALDH1A2, ALDH1A3, ALDH3A1, ALDH3A2, ALDH4A1, ALG10, ALG11, ALG12, ALG2, ALG3, ALG5, ALG6, ALG9, ALK, ALKAL1, ALKAL2, ALKBH1, ALKBH3, ALKBH4, ALKBH5, ALOX12, ALOX15, ALOX5, ALOXE3, ALPK2,
ALPL, ALS2CL, ALX1, ALX4, AMBRA1, AMD1, AMDHD1, AMER1, AMER2, AMIGO1, AMIGO2, AMMECR1L, AMN1, AMOT, AMOTL1, AMOTL2, AMPD3, AMPH, AMZ2, ANAPC1, ANAPC13, ANAPC15, ANAPC4, ANAPC5, ANG,
ANGEL2, ANGPT1, ANGPT2, ANGPTL6, ANGPTL8, ANK1, ANK3, ANKDD1B, ANKEF1, ANKFY1, ANKMY1, ANKMY2, ANKRD1, ANKRD10, ANKRD11, ANKRD12, ANKRD13A, ANKRD13D, ANKRD17, ANKRD18A, ANKRD23, ANKRD24, ANKRD28, ANKRD29, ANKRD30B,
ANKRD30BL, ANKRD33, ANKRD33B, ANKRD34B, ANKRD35, ANKRD36, ANKRD39, ANKRD42, ANKRD46, ANKRD50, ANKRD54, ANKRD55, ANKRD6, ANKRD63, ANKRD65, ANKRD7, ANKRD9, ANKS1A, ANKS1B, ANKS6, ANO1, ANO10, ANO4, ANO6, ANO8,
ANOS1, ANP32A, ANP32B, ANP32E, ANPEP, ANTXR2, ANXA1, ANXA10, ANXA11, ANXA2, ANXA2R, ANXA3, ANXA4, ANXA6, ANXA7, AOC1, AOX1, AP1G2, AP1S2, AP1S3, AP2A1, AP2A2, AP3B1, AP3B2, AP3M2,
AP3S2, AP4B1, AP4E1, AP5B1, AP5M1, AP5S1, AP5Z1, APAF1, APBA2, APBA3, APBB1IP, APBB3, APC, APC2, APCDD1, APH1A, APH1B, API5, APLF, APLP2, APMAP, APOBEC1, APOBR, APOC3, APOE,
APOL3, APOLD1, APOM, APPBP2, APRT, AQP1, AQP11, AQP2, AQP6, AQP7, AQP9, ARAF, ARAP1, ARAP2, ARB2A, ARF1, ARF3, ARF5, ARF6, ARFGAP1, ARFGEF3, ARFRP1, ARGFX, ARHGAP1, ARHGAP12,
ARHGAP15, ARHGAP21, ARHGAP26, ARHGAP27, ARHGAP28, ARHGAP30, ARHGAP31, ARHGAP32, ARHGAP33, ARHGAP36, ARHGAP39, ARHGAP4, ARHGAP40, ARHGAP42, ARHGAP44, ARHGAP45, ARHGAP6, ARHGAP8, ARHGAP9, ARHGDIG, ARHGEF1, ARHGEF10, ARHGEF10L, ARHGEF11, ARHGEF12,
ARHGEF16, ARHGEF17, ARHGEF19, ARHGEF2, ARHGEF25, ARHGEF28, ARHGEF37, ARHGEF38, ARHGEF39, ARHGEF40, ARHGEF5, ARHGEF6, ARID1A, ARID1B, ARID2, ARID3A, ARID4B, ARID5A, ARID5B, ARIH1, ARK2N, ARL14EP, ARL15, ARL16, ARL2,
ARL2-SNX15, ARL4C, ARL4D, ARL5B, ARL6IP4, ARL6IP6, ARL8B, ARL9, ARMC5, ARMC6, ARMC7, ARMH3, ARNT, ARPC1A, ARPC2, ARPC4-TTLL3, ARPC5, ARPC5L, ARPIN, ARPIN-AP3S2, ARPP21, ARRB1, ARRB2, ARRDC5, ARSJ,
ART3, ARV1, ASAP1, ASAP2, ASAP3, ASB3, ASB7, ASCC3, ASCL1, ASF1B, ASGR2, ASH1L, ASIC1, ASIC2, ASIC3, ASIC4, ASPA, ASPG, ASPH, ASPNAT, ASPSCR1, ASRGL1, ASS1, ASTN2, ASXL1,
ATAD1, ATAD2, ATAD2B, ATAD3A, ATAD3B, ATF1, ATF3, ATF4, ATF7, ATF7-NPFF, ATG10, ATG101, ATG12, ATG14, ATG16L1, ATG16L2, ATG2A, ATG4B, ATG4C, ATG5, ATG9A, ATIC, ATL1, ATL2, ATL3,
ATMIN, ATN1, ATOH7, ATOH8, ATOSA, ATP10A, ATP11A, ATP11B, ATP11C, ATP12A, ATP13A2, ATP13A4, ATP1A1, ATP1B1, ATP1B2, ATP2A3, ATP2B1, ATP2B2, ATP2B4, ATP4A, ATP5F1C, ATP5F1E, ATP5IF1, ATP5MC1, ATP5MC2,
ATP5MF, ATP5MF-PTCD1, ATP6AP1L, ATP6V0A1, ATP6V0C, ATP6V0D2, ATP6V1B1, ATP6V1C1, ATP6V1E2, ATP6V1H, ATP7A, ATP8A1, ATP8A2, ATP8B1, ATP8B4, ATPSCKMT, ATR, ATRN, ATXN1L, ATXN2L, ATXN7, ATXN7L1, ATXN7L2, ATXN7L3, AUNIP,
AUP1, AURKA, AURKAIP1, AUTS2, AVEN, AVL9, AVP, AVPR1A, AXDND1, AXIN1, AXIN2, AZIN2, B2M, B3GALNT1, B3GALNT2, B3GALT1, B3GALT5, B3GALT6, B3GAT1, B3GAT3, B3GNT2, B3GNT5, B3GNT7, B4GALNT3, B4GALNT4,
B4GALT1, B4GALT2, B4GALT5, B4GALT6, B4GALT7, B9D1, BACE2, BACH2, BAD, BAG4, BAG6, BAHD1, BAIAP2L1, BAIAP3, BANF1, BANF2, BANP, BAP18, BARHL2, BARX2, BASP1, BATF3, BAZ1B, BAZ2A, BBOF1,
BBS1, BBS4, BBS5, BCAP31, BCAR3, BCAS3, BCAS4, BCAT2, BCCIP, BCKDK, BCL11A, BCL2L1, BCL2L11, BCL2L2, BCL3, BCL6, BCL6B, BCL7C, BCL9, BCL9L, BCLAF1, BCOR, BCORL1, BDH1, BDKRB2,
BDNF, BECN1, BEGAIN, BEND4, BEND6, BEST2, BEST4, BFSP1, BGLAP, BHLHE23, BHLHE41, BICD1, BICDL1, BICRAL, BIK, BIN1, BIN3, BIRC2, BIRC5, BIRC6, BIRC7, BIRC8, BLM, BLTP1, BLTP3B,
BLVRA, BLVRB, BMAL1, BMF, BMP10, BMP2, BMP2K, BMP3, BMP4, BMP6, BMP7, BMP8B, BMPER, BMPR1A, BMPR2, BMS1, BNC1, BNC2, BNIP1, BNIP2, BNIP3, BNIP3L, BOC, BOD1, BOLA3,
BOLL, BORCS8, BPI, BPIFA1, BPTF, BRAF, BRCA1, BRCA2, BRD10, BRD8, BRD9, BRF1, BRI3, BRINP1, BRINP2, BRINP3, BRIX1, BRMS1, BROX, BRPF1, BRSK1, BRSK2, BRWD1, BSCL2, BSG,
BSN, BSND, BST2, BTAF1, BTBD10, BTBD16, BTBD17, BTBD18, BTBD3, BTBD6, BTC, BTF3, BTF3L4, BTG1, BTG2, BTK, BTN3A2, BTRC, BUB1, BUD13, BUD31, BZW1, BZW2, C10orf105, C10orf143,
C10orf95, C11orf68, C11orf71, C11orf98, C12orf42, C12orf43, C12orf57, C12orf76, C14orf119, C14orf132, C15orf40, C15orf61, C15orf62, C16orf78, C16orf86, C17orf107, C17orf113, C18orf32, C18orf54, C19orf38, C19orf44, C19orf67, C19orf85, C1D, C1orf159,
C1orf167, C1orf21, C1orf210, C1orf216, C1orf232, C1orf50, C1orf53, C1orf54, C1orf56, C1orf74, C1orf94, C1QC, C1QL2, C1QL4, C1QTNF1, C1QTNF12, C1QTNF3, C1QTNF5, C1QTNF8, C1R, C1RL, C20orf144, C20orf204, C21orf58, C21orf91,
C22orf39, C22orf46P, C2CD2, C2CD4A, C2CD4B, C2CD4C, C2CD5, C2orf76, C2orf92, C3, C3orf18, C3orf52, C3orf70, C4orf50, C5, C5orf22, C5orf47, C6orf118, C6orf120, C6orf132, C6orf141, C6orf15, C7orf25, C7orf33, C8G,
C8orf34, C8orf48, C8orf58, C8orf76, C8orf88, C9orf40, C9orf43, C9orf78, C9orf85, CA10, CA11, CA12, CA13, CA14, CA2, CA4, CA9, CAB39, CAB39L, CABLES2, CABP4, CACHD1, CACNA1B, CACNA1C, CACNA1D,
CACNA1E, CACNA1G, CACNA1H, CACNA1I, CACNA1S, CACNA2D1, CACNA2D2, CACNA2D3, CACNB2, CACNB3, CACNG3, CACNG7, CACTIN, CACYBP, CADM1, CADM2, CADM3, CADM4, CADPS, CADPS2, CALCA, CALCB, CALCOCO1, CALCOCO2, CALCRL,
CALD1, CALM1, CALM2, CALM3, CALN1, CALR3, CAMK1D, CAMK1G, CAMK2A, CAMK2B, CAMK2D, CAMK2G, CAMK2N1, CAMK2N2, CAMK4, CAMKK1, CAMKMT, CAMLG, CAMP, CAMSAP1, CAMSAP3, CAMTA1, CAMTA2, CANT1, CANX,
CAP1, CAP2, CAPG, CAPN10, CAPN14, CAPN2, CAPN3, CAPN5, CAPN9, CAPNS1, CAPRIN1, CAPS, CAPS2, CARD8, CARMIL2, CARTPT, CASD1, CASKIN2, CASP12, CASP6, CASP7, CASP9, CASS4, CAST, CASZ1,
CATSPER4, CATSPERQ, CATSPERZ, CAV3, CAVIN1, CAVIN2, CAVIN3, CAVIN4, CBFA2T2, CBLB, CBLN1, CBLN2, CBR1, CBX1, CBX2, CBX3, CBX4, CBX5, CBX6, CBX7, CBX8, CBY3, CC2D1B, CCBE1, CCDC102B,
CCDC106, CCDC12, CCDC122, CCDC124, CCDC126, CCDC13, CCDC134, CCDC137, CCDC140, CCDC142, CCDC148, CCDC15, CCDC150, CCDC154, CCDC160, CCDC169, CCDC171, CCDC175, CCDC178, CCDC181, CCDC184, CCDC186, CCDC194, CCDC27, CCDC28A,
CCDC28A-AS1, CCDC28B, CCDC30, CCDC33, CCDC38, CCDC39, CCDC40, CCDC42, CCDC43, CCDC50, CCDC54, CCDC57, CCDC59, CCDC6, CCDC60, CCDC69, CCDC77, CCDC78, CCDC82, CCDC85A, CCDC85B, CCDC85C, CCDC87, CCDC88A, CCDC89,
CCDC92, CCER1, CCKBR, CCN3, CCNC, CCND1, CCND2, CCND3, CCNE2, CCNF, CCNG1, CCNG2, CCNJ, CCNL2, CCNO, CCNYL1, CCR10, CCS, CCSER2, CCT2, CCT3, CCT7, CCT8, CD151, CD164,
CD164L2, CD180, CD1D, CD200R1, CD24, CD247, CD248, CD276, CD28, CD2AP, CD2BP2, CD300LG, CD320, CD34, CD36, CD40, CD58, CD59, CD6, CD63, CD7, CD79B, CD83, CD8A, CD9,
CD99, CDA, CDC14A, CDC14B, CDC25A, CDC25B, CDC25C, CDC27, CDC37, CDC37L1, CDC40, CDC42, CDC42BPA, CDC42BPB, CDC42BPG, CDC42EP1, CDC42EP2, CDC42EP3, CDC42EP4, CDC42SE1, CDC42SE2, CDC45, CDC50B, CDC73, CDCA2,
CDCA3, CDCA4, CDCA5, CDCA7, CDCA7L, CDCA8, CDCP1, CDCP2, CDH1, CDH10, CDH11, CDH12, CDH13, CDH17, CDH18, CDH2, CDH20, CDH22, CDH23, CDH4, CDH5, CDH6, CDH7, CDH9, CDIP1,
CDK13, CDK14, CDK15, CDK16, CDK17, CDK18, CDK19, CDK2AP2, CDK3, CDK4, CDK5, CDK5RAP1, CDK5RAP2, CDK6, CDK8, CDKAL1, CDKL2, CDKL3, CDKL5, CDKN1C, CDKN2A, CDKN2AIP, CDKN2C, CDO1, CDON,
CDRT4, CDS2, CDX1, CDX2, CDX4, CDYL, CDYL2, CEACAM1, CEACAM21, CEACAM5, CEACAM7, CEBPA, CEBPB, CEBPG, CEBPZOS, CECR2, CELF1, CELF2, CELF3, CELF4, CELSR1, CELSR2, CELSR3, CEMIP, CEMIP2,
CENATAC, CENPE, CENPH, CENPL, CENPN, CENPO, CENPS, CENPU, CENPV, CENPX, CEP104, CEP112, CEP120, CEP128, CEP135, CEP15, CEP164, CEP19, CEP290, CEP295, CEP43, CEP57, CEP63, CEP70, CEP76,
CEP83, CEP85L, CEP89, CEP95, CEPT1, CERCAM, CERK, CERKL, CERS2, CERS6, CERT1, CES1, CES2, CETN3, CFAP144, CFAP206, CFAP210, CFAP221, CFAP276, CFAP298, CFAP298-TCP10L, CFAP299, CFAP300, CFAP418, CFAP52,
CFAP53, CFAP58, CFAP74, CFAP77, CFAP91, CFAP92, CFAP95, CFAP96, CFAP97D1, CFAP97D2, CFD, CFDP1, CFL1, CHAC1, CHAC2, CHAF1A, CHAT, CHCHD1, CHCHD10, CHCHD3, CHCHD4, CHD1, CHD2, CHD5, CHD7,
CHD9, CHDH, CHERP, CHGB, CHI3L2, CHIT1, CHKA, CHL1, CHML, CHMP3, CHMP5, CHMP7, CHN1, CHN2, CHORDC1, CHP1, CHPF, CHPF2, CHRD, CHRDL1, CHRDL2, CHRM1, CHRM2, CHRM3, CHRM4,
CHRM5, CHRNA7, CHRNA9, CHRNB1, CHRNB2, CHRNB4, CHRND, CHRNG, CHST1, CHST11, CHST12, CHST14, CHST15, CHST2, CHST7, CHST9, CHSY1, CHSY3, CHTF18, CHTF8, CHTOP, CIAO1, CIAO2B, CIAPIN1, CIB2,
CIBAR1, CIBAR2, CILK1, CILP, CIMAP1C, CIMAP1D, CIMAP2, CIMIP1, CIMIP5, CIMIP6, CINP, CIP2A, CISH, CITED1, CITED2, CKAP5, CKB, CKMT2, CKS1B, CLASP1, CLASP2, CLCC1, CLCF1, CLCN2, CLCN6,
CLCNKA, CLDN1, CLDN11, CLDN16, CLDN19, CLDN3, CLDN6, CLDN7, CLDN9, CLEC14A, CLEC16A, CLEC20A, CLEC3A, CLEC3B, CLEC4F, CLEC7A, CLEC9A, CLIC1, CLIC4, CLIC5, CLIC6, CLIP1, CLIP4, CLK4, CLMN,
CLMP, CLN3, CLNK, CLNS1A, CLOCK, CLP1, CLPB, CLPP, CLPSL2, CLPTM1, CLPX, CLRN1, CLSPN, CLSTN1, CLSTN2, CLSTN3, CLTC, CLUH, CLXN, CLYBL, CMBL, CMC2, CMC4, CMPK2, CMSS1,
CMTM2, CMTM5, CMTR1, CMYA5, CNBD2, CNGA3, CNGA4, CNIH3, CNKSR3, CNMD, CNN2, CNN3, CNNM1, CNNM2, CNNM4, CNOT10, CNOT12, CNOT6, CNOT7, CNOT8, CNPY1, CNPY2, CNR1, CNST, CNTFR,
CNTN3, CNTN4, CNTN5, CNTN6, CNTNAP1, CNTNAP2, CNTNAP4, CNTNAP5, CNTRL, COA5, COA7, COA8, COASY, COBL, COG1, COG2, COG3, COG5, COG8, COL12A1, COL13A1, COL16A1, COL18A1, COL1A1, COL1A2,
COL24A1, COL25A1, COL26A1, COL27A1, COL2A1, COL4A1, COL4A2, COL4A3, COL4A5, COL4A6, COL6A3, COL7A1, COL8A2, COL9A1, COL9A2, COLGALT1, COLGALT2, COLQ, COMMD1, COMMD10, COMMD2, COMMD3, COMMD3-BMI1, COMMD6, COMT,
COMTD1, COP1, COPG2, COPS2, COPS7B, COPS8, COPS9, COPZ1, COPZ2, COQ10A, COQ2, COQ4, COQ5, COQ6, COQ9, CORO2B, CORO6, CORT, COTL1, COX18, COX19, COX5A, COX6B2, COXFA4L2, CP,
CPA6, CPAMD8, CPAP, CPE, CPEB2, CPEB3, CPEB4, CPLX1, CPLX2, CPLX3, CPN2, CPNE2, CPNE4, CPNE5, CPQ, CPS1, CPSF2, CPSF3, CPSF4, CPSF4L, CPSF6, CPT1C, CPTP, CPVL, CPXM2,
CR2, CRABP1, CRABP2, CRACD, CRACDL, CRACR2A, CRACR2B, CRADD, CRB2, CRBN, CRCP, CREB1, CREB3, CREB3L1, CREB3L4, CREBBP, CREBL2, CREBRF, CREBZF, CREG1, CREG2, CRELD1, CREM, CRHBP, CRHR1,
CRHR2, CRIP1, CRIPTO, CRISP1, CRISPLD1, CRISPLD2, CRK, CRLF1, CRLS1, CRMP1, CROCC, CRPPA, CRTAC1, CRTC1, CRTC2, CRTC3, CRX, CRYBA2, CRYBA4, CRYBB1, CRYBG2, CRYBG3, CRYM, CSAD, CSF1,
CSF3R, CSGALNACT1, CSGALNACT2, CSHL1, CSK, CSKMT, CSMD1, CSMD2, CSMD3, CSN1S1, CSNK1A1, CSNK1D, CSPG4, CSRNP1, CSRP2, CST1, CST9, CSTB, CSTF2, CSTPP1, CT62, CTAG1A, CTBP2, CTBS, CTC1,
CTCFL, CTDNEP1, CTDSP1, CTDSP2, CTDSPL, CTH, CTIF, CTNNA2, CTNNAL1, CTNNBIP1, CTNND1, CTNND2, CTNS, CTPS1, CTPS2, CTRC, CTRL, CTSA, CTSV, CTSZ, CTTN, CTXN1, CUBN, CUEDC1, CUEDC2,
CUL9, CUX1, CUZD1, CWC15, CWC22, CWC27, CWH43, CXCL12, CXCL14, CXCL2, CXorf51A, CXXC1, CXXC4, CXXC5, CYB561, CYB561A3, CYB561D1, CYB561D2, CYB5A, CYB5B, CYB5D1, CYB5D2, CYB5R5, CYBC1, CYC1,
CYFIP1, CYGB, CYP11A1, CYP1A1, CYP1B1, CYP20A1, CYP26B1, CYP26C1, CYP27B1, CYP27C1, CYP2J2, CYP46A1, CYP4V2, CYP4X1, CYP7B1, CYRIA, CYS1, CYSRT1, CYTH1, CYYR1, CZIB, DAAM1, DAB1, DAB2, DAB2IP,
DACH1, DACH2, DACT1, DALRD3, DAND5, DAO, DAOA, DAP, DAP3, DAPK1, DAPK2, DAPK3, DARS2, DBN1, DBNDD2, DBNL, DBX1, DCAF11, DCAF12L1, DCAF12L2, DCAF16, DCAF17, DCAF4L2, DCAF5, DCAF8L1,
DCC, DCD, DCDC2, DCLK1, DCN, DCP1A, DCP1B, DCP2, DCPS, DCST1, DCST2, DCTN1, DCTN4, DCTN5, DCUN1D1, DCUN1D4, DCXR, DDAH1, DDAH2, DDB2, DDHD1, DDIT3, DDIT4, DDN, DDR1,
DDX1, DDX17, DDX28, DDX31, DDX41, DDX43, DDX46, DDX47, DDX49, DDX54, DDX55, DDX59, DDX6, DEDD, DEF8, DEFB1, DEFB115, DEFB123, DEFB132, DEK, DENND1A, DENND1B, DENND2A, DENND2B, DENND2D,
DENND4A, DENND4B, DENND4C, DENND5B, DENND6A, DENND6B, DENR, DEPDC1, DEPDC1B, DEPP1, DERA, DERPC, DESI1, DET1, DFFA, DFFB, DGCR2, DGCR6, DGKD, DGKG, DGKI, DGKZ, DHCR24, DHCR7, DHDDS,
DHRS3, DHRS7, DHTKD1, DHX15, DHX30, DHX32, DHX35, DHX40, DHX57, DHX8, DIABLO, DIAPH2, DIAPH3, DICER1, DIO1, DIO3, DIP2A, DIP2B, DIP2C, DIPK1A, DIPK2A, DIRAS1, DIRAS2, DIS3L2, DISC1,
DISP2, DISP3, DIXDC1, DKK1, DKK2, DLAT, DLEC1, DLEU1, DLEU7, DLG2, DLG4, DLGAP1, DLGAP2, DLGAP3, DLGAP4, DLL1, DLL4, DLST, DLX1, DLX2, DLX3, DLX4, DLX5, DLX6, DMAC1,
DMAP1, DMBX1, DMD, DMGDH, DMRT1, DMRTA1, DMRTA2, DMTN, DMXL2, DNAAF10, DNAAF9, DNAH11, DNAH14, DNAH2, DNAH3, DNAH5, DNAH7, DNAH8, DNAI1, DNAI2, DNAI3, DNAI4, DNAJB11, DNAJB2, DNAJB5,
DNAJB6, DNAJC1, DNAJC11, DNAJC13, DNAJC14, DNAJC15, DNAJC16, DNAJC17, DNAJC19, DNAJC2, DNAJC27, DNAJC3, DNAJC5, DNAJC5G, DNAJC6, DNAJC7, DNAJC8, DND1, DNER, DNM1L, DNMBP, DNMT1, DNMT3A, DNMT3B, DNMT3L,
DNPEP, DNTTIP1, DOCK10, DOCK2, DOCK3, DOCK4, DOCK6, DOCK7, DOCK9, DOHH, DOK3, DOK5, DOK6, DONSON, DPAGT1, DPCD, DPEP2, DPF1, DPF2, DPF3, DPH1, DPH5, DPH6, DPH7, DPP10,
DPP8, DPY19L4, DPYD, DPYS, DPYSL2, DPYSL3, DPYSL5, DQX1, DR1, DRAM1, DRAP1, DRAXIN, DRC1, DRC3, DRC4, DRC5, DRC9, DRD1, DRG1, DSCAML1, DSCR4, DSE, DSEL, DSG2, DSN1,
DST, DSTN, DSTYK, DTNA, DTNB, DTNBP1, DTWD1, DTWD2, DTX1, DTYMK, DUOX1, DUOXA1, DUOXA2, DUSP1, DUSP10, DUSP12, DUSP13B, DUSP15, DUSP18, DUSP22, DUSP23, DUSP28, DUSP4, DUSP6, DUSP9,
DVL2, DVL3, DYM, DYNC1I1, DYNC1LI1, DYNC2I2, DYNLL1, DYNLRB1, DYNLT2, DYNLT5, DYRK1A, DYRK2, DYRK3, DYRK4, DYSF, DYTN, DZIP1, DZIP1L, DZIP3, E2F1, E2F2, E2F3, E2F5, E2F6, EAPP,
EBF1, EBF2, EBF3, EBF4, EBNA1BP2, ECE1, ECE2, ECEL1, ECHDC2, ECI2, ECT2L, EDA, EDAR, EDARADD, EDC3, EDDM3A, EDEM1, EDF1, EDIL3, EDN1, EDN2, EDNRB, EDRF1, EED, EEF1A2,
EEF1AKMT1, EEF1AKMT2, EEF1AKMT3, EEF1AKMT4, EEF1AKMT4-ECE2, EEF1D, EEF1G, EEF2, EEF2KMT, EEFSEC, EEIG1, EEIG2, EEPD1, EFCAB11, EFCAB12, EFCAB14, EFCAB7, EFCAB8, EFCC1, EFEMP2, EFHB, EFHC1, EFHC2, EFHD1, EFHD2,
EFL1, EFNA1, EFNA4, EFNA5, EFNB1, EFNB2, EFNB3, EFR3B, EGFL6, EGFLAM, EGLN1, EGLN2, EGLN3, EGR1, EGR2, EHBP1, EHBP1L1, EHD3, EHMT1, EI24, EID3, EIF1AD, EIF2AK4, EIF2B4, EIF2B5,
EIF2D, EIF2S2, EIF3B, EIF3G, EIF3I, EIF3J, EIF4A1, EIF4A3, EIF4E, EIF4E1B, EIF4E3, EIF4EBP2, EIF4G2, EIF4G3, EIF5A2, EIF5B, EIF6, EIPR1, ELAC2, ELAVL2, ELAVL4, ELF1, ELF2, ELF4, ELFN1,
ELK3, ELK4, ELL, ELL2, ELL3, ELMO1, ELMOD1, ELN, ELOB, ELOVL1, ELOVL2, ELOVL5, ELOVL7, ELP1, ELP2, ELP5, EMB, EMC1, EMC6, EMC8, EMD, EME2, EMG1, EMILIN1, EMILIN2,
EMILIN3, EML1, EML2, EML6, EMP3, EMSY, EMX1, EMX2, EN1, EN2, ENAH, ENC1, ENDOD1, ENDOV, ENGASE, ENKD1, ENO1, ENO2, ENO4, ENOPH1, ENOSF1, ENOX1, ENOX2, ENPEP, ENPP3,
ENPP4, ENTPD6, ENTREP2, EOLA1, EOMES, EPB41, EPB41L1, EPB41L2, EPB41L3, EPB41L4A, EPB41L5, EPC2, EPCAM, EPDR1, EPHA10, EPHA3, EPHA4, EPHA5, EPHA6, EPHA7, EPHA8, EPHB2, EPHB3, EPHX1, EPM2A,
EPN1, EPO, EPOP, EPPK1, EPS15, EPS8, EPS8L3, EPYC, EQTN, ERBB4, ERBIN, ERC1, ERC2, ERCC3, ERCC6, ERCC8, ERFE, ERG, ERG28, ERGIC3, ERI1, ERI3, ERICH1, ERICH6B, ERLEC1,
ERLIN2, ERMAP, ERMARD, ERMP1, ERP44, ERRFI1, ESAM, ESCO1, ESF1, ESPN, ESPNL, ESR2, ESRP1, ESRRA, ESRRB, ESRRG, ESX1, ESYT1, ESYT2, ESYT3, ETF1, ETFA, ETFB, ETFDH, ETNK1,
ETNK2, ETS1, ETS2, ETV2, ETV3, ETV4, ETV5, ETV6, EVA1B, EVA1C, EVC, EVC2, EVL, EVX2, EWSR1, EXD1, EXD2, EXO5, EXOC2, EXOC3L1, EXOC6, EXOC6B, EXOC7, EXOC8, EXOSC10,
EXOSC2, EXOSC3, EXOSC4, EXOSC6, EXT1, EXTL2, EYA4, EYS, F11R, F13A1, F2R, F2RL1, F3, FA2H, FAAH, FAAH2, FAAP100, FAAP20, FAAP24, FABP3, FABP6, FABP7, FADD, FADS2, FADS3,
FADS6, FAF2, FAHD1, FAHD2A, FAM107B, FAM110A, FAM110B, FAM110C, FAM110D, FAM111B, FAM117A, FAM117B, FAM120A, FAM120A2P, FAM120C, FAM131A, FAM131C, FAM133B, FAM135A, FAM13A, FAM13C, FAM156A, FAM161A, FAM161B, FAM162A,
FAM163A, FAM167A, FAM168A, FAM168B, FAM171A1, FAM171B, FAM174B, FAM178B, FAM180A, FAM181A, FAM181B, FAM184A, FAM204A, FAM20B, FAM219B, FAM220A, FAM222A, FAM227B, FAM228B, FAM229B, FAM237A, FAM237B, FAM24B, FAM3A, FAM3D,
FAM43A, FAM43B, FAM47B, FAM50A, FAM50B, FAM53B, FAM53C, FAM76B, FAM78B, FAM81A, FAM81B, FAM86C1P, FAM89A, FAM89B, FAM8A1, FAM91A1, FAM9B, FAM9C, FAN1, FANCA, FANCC, FANCF, FANCI, FANCL, FANCM,
FANK1, FARP1, FARS2, FASLG, FASN, FASTK, FASTKD4, FASTKD5, FAT1, FAT2, FAT4, FBLIM1, FBLL1, FBLN2, FBLN7, FBN1, FBN2, FBN3, FBP1, FBRS, FBRSL1, FBXL14, FBXL15, FBXL17, FBXL18,
FBXL19, FBXL4, FBXL5, FBXL6, FBXL8, FBXO15, FBXO16, FBXO2, FBXO24, FBXO30, FBXO31, FBXO32, FBXO33, FBXO39, FBXO40, FBXO41, FBXO42, FBXO44, FBXO45, FBXO5, FBXO8, FBXW11, FBXW2, FBXW5, FBXW7,
FCGRT, FCHSD2, FCMR, FCN3, FDPS, FDXR, FEM1B, FEM1C, FEN1, FERMT3, FERRY3, FES, FEZ2, FEZF2, FFAR4, FGD1, FGD4, FGF1, FGF11, FGF12, FGF13, FGF17, FGF18, FGF20, FGF4,
FGF9, FGFR1, FGFR1OP2, FGFR2, FGR, FHAD1, FHDC1, FHIP1A, FHIP1B, FHIP2A, FHIP2B, FHIT, FHL3, FHOD3, FIBP, FIG4, FIGLA, FIGN, FIGNL2, FILIP1L, FIMP1, FIP1L1, FIRRM, FITM2, FIZ1,
FKBP10, FKBP14, FKBP2, FKBP4, FKBP8, FKBP9, FKRP, FLAD1, FLCN, FLI1, FLII, FLNA, FLRT2, FLT1, FLT3LG, FLVCR1, FMC1, FMN1, FMNL1, FMNL2, FMO1, FMO2, FMO5, FN1, FN3K,
FNBP1, FNBP1L, FNDC1, FNDC10, FNDC11, FNDC3A, FNDC3B, FNDC5, FNIP1, FNTA, FOLR1, FOS, FOSL1, FOSL2, FOXA1, FOXA2, FOXA3, FOXB1, FOXB2, FOXC1, FOXD1, FOXD2, FOXD3, FOXF1, FOXF2,
FOXH1, FOXI1, FOXI2, FOXI3, FOXJ1, FOXJ2, FOXJ3, FOXK1, FOXL1, FOXL2NB, FOXM1, FOXN3, FOXN4, FOXO1, FOXO3, FOXO4, FOXO6, FOXP1, FOXP2, FOXP4, FOXQ1, FOXRED1, FRAT1, FRAT2, FREM2,
FRK, FRMD3, FRMD4B, FRMD5, FRMD6, FRMD8, FRMPD3, FRRS1, FRS2, FRS3, FSAF1, FSBP, FSCB, FSCN1, FSCN2, FSHB, FSHR, FST, FSTL1, FSTL5, FTH1, FTL, FTMT, FTO, FUBP3,
FUCA1, FUCA2, FURIN, FUS, FUT8, FUT9, FUZ, FXR2, FXYD3, FXYD4, FXYD5, FXYD6, FXYD7, FYB2, FYN, FZD1, FZD10, FZD2, FZD3, FZD5, FZD7, FZD8, G2E3, G3BP1, G3BP2,
G6PD, GAA, GAB2, GABBR1, GABBR2, GABPA, GABPB1, GABPB2, GABRA6, GABRB2, GABRB3, GABRD, GABRG2, GABRG3, GAD1, GAD2, GADD45G, GADL1, GAGE10, GAL3ST2, GAL3ST3, GALC, GALE, GALK2, GALNS,
GALNT10, GALNT13, GALNT14, GALNT17, GALNT18, GALNT2, GALNT4, GALNT6, GALNT7, GALNTL6, GALR2, GALT, GAMT, GANAB, GANC, GAP43, GAPDH, GAPDHS, GAPVD1, GAREM1, GARRE1, GARS1, GART, GAS1, GAS2,
GAS7, GAST, GATA2, GATA5, GATA6, GATAD2A, GATAD2B, GATD1, GATM, GBA1, GBE1, GBF1, GBGT1, GBP6, GBX1, GBX2, GC, GCC1, GCFC2, GCGR, GCH1, GCHFR, GCLM, GCM2, GCNT7,
GDAP1, GDF1, GDF11, GDF3, GDF5, GDF5-AS1, GDF6, GDF7, GDI1, GDI2, GDNF, GDPD1, GDPD5, GDPGP1, GEM, GEMIN5, GEN1, GET3, GFER, GFI1B, GFM2, GFOD1, GFPT2, GFRA1, GFRA3,
GFRA4, GGA2, GGH, GGN, GGPS1, GGT1, GHDC, GID8, GIMAP5, GINS3, GIPC1, GIT1, GJA10, GJA3, GJA5, GJA8, GJB2, GJB3, GJB6, GJC1, GJC2, GJD2, GLB1, GLB1L, GLCCI1,
GLDC, GLDN, GLI1, GLI2, GLI3, GLIPR1L1, GLIPR1L2, GLIPR2, GLIS1, GLIS3, GLO1, GLRA1, GLRX2, GLRX5, GLS, GLS2, GLT8D1, GLT8D2, GLTPD2, GLUL, GLYATL1, GMCL1, GMDS, GMEB1, GMFB
